Relations of Homo sapiens MTFP1 in curated interaction databases, through Pathway Commons

MTFP1 interacts with AQP3 (BioGRID) [PMID 33961781]; BRF2 (IntAct) [PMID 17353931]; CDK4 (IntAct) [PMID 17353931]; CDKN2D (BioGRID) [PMID 33961781]; CFTR (IntAct) [PMID 36012204]; CLPB (BioGRID) [PMID 33961781]; CLPP (BioGRID) [PMID 32628020]; CMTM8 (BioGRID) [PMID 33961781]; COA7 (BioGRID) [PMID 33961781]; DUSP19 (BioGRID) [PMID 27432908]; DUSP21 (BioGRID) [PMID 27432908]; ERGIC3 (BioGRID) [PMID 26186194, 33961781]; GPR12 (BioGRID) [PMID 33961781]; HSCB (IntAct/BioGRID) [PMID 28380382]; KCNE1 (BioGRID) [PMID 33961781]; LRRC25 (BioGRID) [PMID 33961781]; MAGEA8 (BioGRID) [PMID 33961781]; MLNR (BioGRID) [PMID 33961781]; NCEH1 (IntAct/BioGRID) [PMID 28514442, 33961781]; NR2C2 (BioGRID) [PMID 30463901]; OPRL1 (BioGRID) [PMID 33961781]; OPRM1 (IntAct/BioGRID) [PMID 28514442, 33961781]; OPTN (IntAct) [PMID 32814053]; RAMP3 (BioGRID) [PMID 33961781]; SLC18A2 (BioGRID) [PMID 33961781].
MTFP1 interacts with SLC22A4 (BioGRID) [PMID 33961781]; SLC22A8 (BioGRID) [PMID 33961781]; SLC2A8 (BioGRID) [PMID 33961781]; SLC39A9 (IntAct/BioGRID) [PMID 28514442, 33961781]; SLC5A6 (BioGRID) [PMID 33961781]; SPAG6 (BioGRID) [PMID 33961781]; SV2A (BioGRID) [PMID 33961781]; TM2D3 (IntAct/BioGRID) [PMID 26186194, 28514442]; TMEM108 (IntAct/BioGRID) [PMID 28514442, 33961781]; TOR1AIP2 (IntAct/BioGRID) [PMID 28514442, 33961781]; VSIG4 (IntAct/BioGRID) [PMID 26186194, 28514442, 33961781].